ZBTB5 (zinc finger and BTB domain containing 5)
Homo sapiens, ChEA3 tissue library, fibroblast

Content: genes co-expressed with the factor in samples of this tissue

Co-expressed genes (300):
BEND7P1, OR7E156P, MTND6P6, AC092881.1, RP11-763B22.11, OR7E29P, ZNF251, AC073264.6, AC003989.4, RP11-157J24.1, RPS26P11, KRT17P8, CTBP2P1, PLET1, KRT18P51, RPL10AP1, PRKY, YWHAZP4, MTND5P16, ZNRF3, MOSMO, CCDC186, RTL6, SCAF8, RPL31P61,
ZNF182, SLC2A12, RP11-51F16.9, AC006026.1, AP000925.2, KRT18P23, DPY19L1P2, TCFL5, NF1P10, NUAK1, GZF1, TBCE, DRD4, FAM219B, SAMD7, HMGB1P44, SUMO1P2, RP11-116B19.2, ABHD17B, ZXDC, TDG, NLRC4, EWSR1, AC125238.2, LDHAP2,
MTND4LP1, GPR22, ZNF609, HYLS1, SIN3A, UVRAG, USP25, TRMT112P3, DNAJA1P1, RNF141, SCN8A, SMCR8, ZBTB37, AHCYL2, RPL21P38, BPTF, PPP1R26, CYCSP43, NSD1, TRIP12, U2AF1, SPATA31G1, NOPCHAP1, NUFIP2, FOXJ3,
ZNF24, KRT18P49, EIF2A, BRD2, MBD5, GTPBP1, POGK, ADCK1, IGLV1-51, RP11-333E13.2, COX7A2P2, MTREX, MED13, BCOR, DDX17, MYO1B, ATXN7, FEM1B, SOX9, AC007969.4, POLR2M, GOLGA2P7, RPL23AP16, RP13-235E23.1, KIF21A,
UBR5, CLASP2, SMG1, SNN, REPS1, AL596220.1, MECP2, S100PBP, MIEF2, MORC4, CXADRP2, RP11-224O19.4, KPNA5, BLOC1S6, RBM33, PTBP3, AEN, CHD8, NBEA, SLC4A11, RPS3AP50, ZNF236, DYRK1A, TSPYL4, SUPT20H,
FAM241A, MBTD1, JMJD1C, ZNF687, RPSAP52, PANK3, RPL21P41, TCF20, YOD1, TMEM45A, ZNF264, UBA3, UBR4, PUM1, CCDC85C, EP300, KIAA1328, ASPNAT, PCDHAC1, ZKSCAN8, LRIG2, TBC1D8B, MACF1, RC3H2, TSSC2,
AKAP8L, KDM5B, PGM5P4, CRKL, MTOR, LRBA, RBM15, PPP1R26P1, SETDB1, KDM1A, DDX39B, GPATCH2L, ZBTB39, SMG1P7, DENND11, KIF1B, AFDN, KIF13B, RBM28, SFSWAP, RP4-654C18.1, AMBRA1, ATXN1L, CFLAR, CNOT1,
RASEF, MTMR3, ADAM22, FRK, AC012354.8, UBQLN1, RP11-192H23.4, SEPTIN14P21, BRD1, IL11RA, HOMER1, RP11-243J16.8, RP11-98J23.1, CELF1, EEF2KMT, POLR1A, ALMS1, CDKN1B, MIPOL1, ARID1A, HNRNPA3P12, ZNF496, BRSK1, PRICKLE1, ZNF776,
GLIPR1L1, HS6ST3, SETD5, EEF1B2P8, RPRD1B, ATF4, MYO1H, FTO, DICER1, ADAMTSL3, SLAIN1, NRG1, CFAP61, MATR3, ZNF746, TRA2B, PODXL2, PNN, METTL21A, ANKRD50, TECTA, CHRNB2, RPGR, RP11-397P13.6, SNRPA1,
NAGPA, HTT, WDR82, AGFG1, BIRC6, KDM5C, MEX3C, EPC1, MSL2, CPT1C, PPM1E, SPDYE6, ZDBF2, ZNF592, RPRD1A, ZNF678, PABPC1P1, ZBED4, ADGRL1, CHD2, SNX30, C2CD3, SCAMP5, RTL1, CERS6,
TRIM9, TET3, TYRO3P, DIP2B, LEMD3, PPP4R3A, MED9, CYSLTR1, DDX6, KMT2A, RANBP2, TCEA1P4, FAM193A, ARVCF, ADNP2, CAPN7, SEPTIN3, RALGAPB, NEDD4, ATP8A1, AFF4, AVL9, PRDM5, RBM12B, ABI2,
CYP2D6, KIF1A, EID3, FNBP4, SAMD11P1, FAT3, CHD6, INTU, SFPQ, USP24, RLIM, SLFNL1, WAC, BRD10, ICE1, MEGF11, RP11-697N18.3, REL, MTCO1P45, FAM169A, RP11-974F13.5, CYP3A5, NELL2, FUBP1, XPR1
